# GO0005672 transcription factor tfiia complex

Organism: Mus musculus
Source: miEAA, miRWalk GO mature

microRNAs (1):
- mmu-miR-181a-5p
